Organism: Danio rerio
Source: FishEnrichr library GO Biological Process GeneRIF Predicted zscore
Set type: genes predicted for the term from their co-expression with genes already linked to it

Genes (103):
ascl1b atp2a1 boc cav3 ccndx cct2 cdh2 cdk1 cdon cemip2 chrnd col18a1a col2a1b col4a5 col4a6 crabp2a cyp26c1 dbx1b dla dld dtnba efemp2a epha4a evx2 ewsr1a
fbn3 fgfr2 fli1 fras1 frem1b frem3 fzd2 fzd7a gbx2 gfi1b gli1 gli2a gli2b greb1 hapln1a hgfa hoxb1a hoxb8a hoxc9a hoxd4a iars1 igf2bp1 inppl1a isl2a jam3b
lama1 lamb1a lbx2 lrp5 lzts2a mdka med12 mef2ca meis1b meis3 meox1 myh10 mylpfa naca nes net1 neurog1 ngs nkx6-1 notch3 nr2f1a pcdh18b plod1a quob rapsn
rpl22 rpl22l1 rpl3 rpl36 rpl5a rps19 serpinh1b shox slit3 smad1 smo smyd1b smyhc1 sox21a sox9a stac3 tbx1 tfap2a tmod4 tnnt2c tnnt3a top2b unc45b vdac2 yap1
ybx1 zbtb16a zfpm1

Gene list: positive regulation of hematopoietic stem cell differentiation (GO:1902038)
